Organism: Xenopus laevis
Source: Alliance of Genome Resources disease annotations
Evidence codes: IEA electronic annotation

Associated genes (35):
- tnf.S (tumor necrosis factor S homeolog): marker via orthology, IEA based on TNF (Hsa)
- sod2.S (superoxide dismutase 2 S homeolog): implicated via orthology, IEA based on SOD2 (Hsa)
- ptpn22.L (protein tyrosine phosphatase non-receptor type 22 L homeolog): implicated via orthology, IEA based on PTPN22 (Hsa)
- ctla4.S (cytotoxic T-lymphocyte associated protein 4 S homeolog): implicated via orthology, IEA based on CTLA4 (Hsa)
- tlr2.L (toll like receptor 2 L homeolog): implicated via orthology, IEA based on TLR2 (Hsa)
- c4a.L (complement C4A (Rodgers blood group) L homeolog): implicated via orthology, IEA based on C4A (Hsa)
- comt.S (catechol-O-methyltransferase S homeolog): implicated via orthology, IEA based on COMT (Hsa)
- cat.L (catalase, gene 1 L homeolog): marker via orthology, IEA based on CAT (Hsa) | implicated via orthology, IEA based on CAT (Hsa)
- foxd3.L (forkhead box D3 L homeolog): implicated via orthology, IEA based on FOXD3 (Hsa)
- esr1.S (estrogen receptor 1 S homeolog): implicated via orthology, IEA based on ESR1 (Hsa)
- hgf.L (hepatocyte growth factor L homeolog): implicated via orthology, IEA based on HGF (Hsa)
- tgfb1.L (transforming growth factor beta 1 L homeolog): marker via orthology, IEA based on TGFB1 (Hsa)
- cat.2.S (catalase, gene 2 S homeolog): implicated via orthology, IEA based on CAT (Hsa) | marker via orthology, IEA based on CAT (Hsa)
- hspa1a.S (heat shock protein family A (Hsp70) member 1A S homeolog): implicated via orthology, IEA based on HSPA1A (Hsa)
- hspa1a.L (heat shock protein family A (Hsp70) member 1A L homeolog): implicated via orthology, IEA based on HSPA1A (Hsa)
- cat.3.S (catalase, gene 3 S homeolog): marker via orthology, IEA based on CAT (Hsa) | implicated via orthology, IEA based on CAT (Hsa)
- tyr.L (tyrosinase L homeolog): implicated via orthology, IEA based on TYR (Hsa)
- tnf.L (tumor necrosis factor L homeolog): marker via orthology, IEA based on TNF (Hsa)
- mbl2.L (mannose binding lectin 2 L homeolog): implicated via orthology, IEA based on MBL2 (Hsa)
- tyr.S (tyrosinase S homeolog): implicated via orthology, IEA based on TYR (Hsa)
- sod2.L (superoxide dismutase 2 L homeolog): implicated via orthology, IEA based on SOD2 (Hsa)
- tlr2.S (toll like receptor 2 S homeolog): implicated via orthology, IEA based on TLR2 (Hsa)
- comt.2.S (catechol-O-methyltransferase gene 2 S homeolog): implicated via orthology, IEA based on COMT (Hsa)
- foxd3.S (forkhead box D3 S homeolog): implicated via orthology, IEA based on FOXD3 (Hsa)
- tgfb1.S (transforming growth factor beta 1 S homeolog): marker via orthology, IEA based on TGFB1 (Hsa)
- cat.3.L (catalase, gene 3 L homeolog): implicated via orthology, IEA based on CAT (Hsa) | marker via orthology, IEA based on CAT (Hsa)
- ifng.S (interferon gamma S homeolog): implicated via orthology, IEA based on IFNG (Hsa)
- comt.L (catechol-O-methyltransferase L homeolog): implicated via orthology, IEA based on COMT (Hsa)
- hgf.S (hepatocyte growth factor S homeolog): implicated via orthology, IEA based on HGF (Hsa)
- ctla4.L (cytotoxic T-lymphocyte associated protein 4 L homeolog): implicated via orthology, IEA based on CTLA4 (Hsa)
- cat.2.L (catalase, gene 2 L homeolog): implicated via orthology, IEA based on CAT (Hsa) | marker via orthology, IEA based on CAT (Hsa)
- ifng.L (interferon gamma L homeolog): implicated via orthology, IEA based on IFNG (Hsa)
- vdr.S (vitamin D receptor S homeolog): implicated via orthology, IEA based on VDR (Hsa)
- esr1.L (estrogen receptor 1 L homeolog): implicated via orthology, IEA based on ESR1 (Hsa)
- vdr.L (vitamin D receptor L homeolog): implicated via orthology, IEA based on VDR (Hsa)

Further genes annotated to more specific terms (2):
dstyk.S, dstyk.L

Disease: vitiligo
An autoimmune disease that causes depigmentation of patches of skin resulting from loss of function or death of melanoctyes.
Identifier: DOID:12306
Synonyms: SLEV1; vitiligo-related systemic lupus erythematosus; VTLG
Parent terms: is a autoimmune disease of skin and connective tissue; is a Hypopigmentation
Child terms with annotated genes: hereditary spastic paraplegia 23 (2)
